increased histone H3-K9 trimethylation during vegetative growth
Schizosaccharomyces pombe, PomBase single-locus phenotype annotations

A cellular process phenotype observed in the vegetative growth phase of the life cycle in which trimethylation of lysine at position 9 of histone H3 occurs to a greater extent than normal.

Identifier: FYPO:0000879
Synonyms: increased histone H3 K9 trimethylation during vegetative growth; increased histone H3K9 trimethylation during vegetative growth; increased histone H3K9me3 during vegetative growth; increased histone lysine H3 K9 trimethylation during vegetative growth
Parent terms: is a abnormal histone H3-K9 trimethylation during vegetative growth; is a increased histone H3-K9 methylation during vegetative growth
Child terms with annotated genes: increased histone H3-K9 trimethylation at centromere during vegetative growth (2); increased histone H3-K9 trimethylation at promoter during vegetative growth (1); increased histone H3-K9 trimethylation at subtelomeric heterochromatin during vegetative growth (3); increased histone H3-K9 trimethylation at silent mating-type cassette during vegetative growth (3); increased histone H3-K9 trimethylation at protein coding gene during vegetative growth (1); increased histone H3-K9 trimethylation at heterochromatin island during vegetative growth (1)

Genes whose perturbation gives this phenotype (3):
- spt6 (transcription elongation factor Spt6): spt6-1 (partial_amino_acid_deletion, Not assayed or wild type, Other) PMID:21844224
- epe1 (Jmjc domain-containing protein Epe1): epe1delta (deletion, Western blot assay) PMID:40093821
- dbl2 (DNA recombination protein Dbl2): dbl2delta (deletion, Western blot assay) PMID:33511417

Further genes annotated to more specific terms (5):
cay1 lsd1 raf1 sap49 set1
